common variable immunodeficiency
Danio rerio, Alliance of Genome Resources disease annotations

An agammaglobulinemia that is characterized by low Ig levels with phenotypically normal B cells that can proliferate but do not develop into Ig-producing cells and that results in insufficient production of antibodies needed to respond to exposure of pathogens.

Identifier: DOID:12177
Synonyms: acquired agammaglobulinemia; acquired hypogammaglobulinemia; common variable agammaglobulinemia; common variable hypogammaglobulinemia; common variable immune deficiency; common variable immunodeficiencies
Parent terms: is a agammaglobulinemia
Child terms with annotated genes: common variable immunodeficiency 5 (1); common variable immunodeficiency 6 (2); common variable immunodeficiency 8 (1); common variable immunodeficiency 10 (1); common variable immunodeficiency 11 (1); common variable immunodeficiency 12 (1); common variable immunodeficiency 13 (1); common variable immunodeficiency 14 (2); autoimmune lymphoproliferative syndrome type 3 (2)
Evidence codes: IEA electronic annotation

Associated genes (17):
- dclre1c (DNA cross-link repair 1C, PSO2 homolog (S. cerevisiae)): implicated via orthology, IEA based on DCLRE1C (Hsa)
- hbl1 (hexose-binding lectin 1): implicated via orthology, IEA based on MBL2 (Hsa)
- hbl2 (hexose-binding lectin 2): implicated via orthology, IEA based on MBL2 (Hsa)
- hbl4 (hexose-binding lectin 4): implicated via orthology, IEA based on MBL2 (Hsa)
- il21r.1 (interleukin 21 receptor, tandem duplicate 1): implicated via orthology, IEA based on IL21R (Hsa)
- il21r.2 (interleukin 21 receptor, tandem duplicate 2): implicated via orthology, IEA based on IL21R (Hsa)
- mbl2 (mannose binding lectin 2): implicated via orthology, IEA based on MBL2 (Hsa)
- mhc2d8.45b1 (major histocompatibility complex class II d8.45b1): implicated via orthology, IEA based on HLA-DQB1 (Hsa)
- mhc2dab (major histocompatibility complex class II DAB gene): implicated via orthology, IEA based on HLA-DQB1 (Hsa)
- mhc2dbb (major histocompatibility complex class II DBB gene): implicated via orthology, IEA based on HLA-DQB1 (Hsa)
- mhc2dcb (major histocompatibility complex class II DCB gene): implicated via orthology, IEA based on HLA-DQB1 (Hsa)
- mhc2dgb (major histocompatibility complex class II DGB gene): implicated via orthology, IEA based on HLA-DQB1 (Hsa)
- nfkb2 (nuclear factor of kappa light polypeptide gene enhancer in B-cells 2 (p49/p100)): implicated via orthology, IEA based on Nfkb2 (Mmu)
- pecam1a (platelet and endothelial cell adhesion molecule 1a): marker via orthology, IEA based on PECAM1 (Hsa)
- pecam1b (platelet and endothelial cell adhesion molecule 1b): marker via orthology, IEA based on PECAM1 (Hsa)
- sec61a1a (SEC61 translocon subunit alpha 1a): implicated via orthology, IEA based on SEC61A1 (Hsa)
- sec61a1b (SEC61 translocon subunit alpha 1b): implicated via orthology, IEA based on SEC61A1 (Hsa)

Further genes annotated to more specific terms (11):
ms4a17a.11, nfkb1, cd81a, prkcdb, il21, irf2bp2a, ikzf1, lrba, cd81b, prkcda, irf2bp2b
